Acipenser ruthenus: curated Gene Ontology annotations
Source: UniProt-GOA
Evidence codes: ISS sequence or structural similarity

response to estrogen (biological process, GO:0043627)
- Hsp90beta (Histidine kinase/HSP90-like ATPase domain-containing protein): involved in, ISS (occurs in liver)

cytoplasm (cellular component, GO:0005737)
- Hsp90beta: located in, ISS (part of liver)

nucleus (cellular component, GO:0005634)
- Hsp90beta: located in, ISS (part of liver)
